GO term: floral organ morphogenesis
Species: Arabidopsis thaliana
Database: Gene Ontology annotations
Description: The process in which the anatomical structures of the floral organ are generated and organized.
Identifier: GO:0048444
Parent terms: is a developmental process involved in reproduction; is a post-embryonic plant organ morphogenesis; part of floral organ development
Child terms with annotated genes: carpel morphogenesis (6); petal morphogenesis (10); sepal morphogenesis (1); stamen morphogenesis (11); floral organ formation (25); floral organ structural organization (1); anther morphogenesis (8)
Aspect: biological process
Evidence codes: IGI genetic interaction; IMP mutant phenotype

Genes annotated directly (7):
- AN (NAD(P)-binding Rossmann-fold superfamily protein): involved in, IMP PMID:19843316
- FMO GS-OX5 (flavin-monooxygenase glucosinolate S-oxygenase 5): acts upstream of or within, IGI with KNAT1 PMID:32529723
- IDD14 (indeterminate(ID)-domain 14): acts upstream of or within, IGI with IDD16, SGR5 PMID:24039602
- IDD16 (indeterminate(ID)-domain 16): acts upstream of or within, IGI with IDD14, SGR5 PMID:24039602
- NSN1 (GTP-binding family protein): acts upstream of or within, IGI with AG PMID:22357616; IGI with AP2 PMID:22357616; IMP PMID:22357616
- SGR5 (C2H2-like zinc finger protein): acts upstream of or within, IGI with IDD16, IDD14 PMID:24039602
- TSO1 (Tesmin/TSO1-like CXC domain-containing protein): involved in, IMP PMID:9043081

Further genes annotated to more specific terms (41):
HEN1, PTL, PFS2, ROP2, HEN2, EMS1, HEC3, BOB1, ROXY1, MS1, RAC3, CYP71, SUP, HEN4, CPD, AP2, AT4G18570, RPN10, FOP1, PAPS1, SEP3, GRP17, AFO, JAG, NUB,
BRI1, AT4G37180, AP3, MYB65, KNAT2, DA1, AT4G30880, CSN5A, MYB33, BPEp, ATX1, GRP19, HEC2, SPK1, PI, HEC1
